Set: histone deacetylase activity (GO:0004407)
Species: Caenorhabditis elegans
Database: WormEnrichr library GO Molecular Function GeneRIF Predicted zscore
Set type: genes predicted for the term from their co-expression with genes already linked to it

Genes (200):
aat-3, abts-1, acy-3, aex-3, alg-1, apa-2, atg-2, atrn-1, attf-4, B0198.3, bam-2, blmp-1, bug-1, C03H5.6, C24A8.6, C34F6.10, camt-1, cdh-1, cest-19, cfi-1, ckr-2, clc-8, cls-3, coh-1, cpna-5,
cst-2, daf-19, daf-3, daf-4, daf-5, ddr-2, dep-1, dgk-1, dgk-3, dip-2, dlg-1, dmsr-8, dnbp-1, dpy-21, dpy-23, dre-1, dyc-1, dyn-1, dys-1, ebax-1, egl-10, egl-19, egl-2, egl-30, egl-8,
elks-1, exc-7, F10E7.9, F26F12.3, F28C1.3, F28E10.1, F32B5.7, F46H5.4, F54C8.6, fln-2, fmil-1, frm-3, frm-5.1, frm-7, gap-1, gbb-1, gfrl-1, gogo-1, gpa-7, gpb-1, grk-2, H10E21.5, hda-4, hif-1, hlb-1,
hlh-30, ida-1, ilcr-1, inx-1, ist-1, jac-1, jip-1, jmjd-3.1, jnk-1, jph-1, K05F1.6, K09F5.6, kpc-1, lad-2, ldb-1, lin-14, lin-17, lin-2, lin-59, lit-1, lrch-1, lrk-1, lron-15, M02E1.1, madd-2,
madd-3, magi-1, mbk-1, mca-3, mec-8, mgl-2, mig-38, mig-39, miz-1, mml-1, mpz-1, myrf-2, ncx-3, ndrr-2, nhr-45, nhr-46, nhr-88, nlg-1, nlr-1, nrx-1, nsy-1, ogt-1, olrn-1, par-1, pde-1,
plc-1, plx-1, plx-2, pry-1, ptl-1, ptp-1, ptp-3, qui-1, R03H10.2, R04E5.8, rbc-1, rgs-6, rhgf-1, rig-1, rpi-2, rpm-1, scd-1, sea-2, shn-1, sipa-1, slo-1, sma-9, sor-1, spc-1, spv-1,
sup-37, syd-1, syd-2, syg-1, syg-2, T04C9.1, T28D6.4, tax-6, ten-1, tmc-1, toca-1, toe-4, tpa-1, trk-1, trp-2, ttyh-1, tub-2, twk-2, unc-10, unc-103, unc-104, unc-13, unc-18, unc-2, unc-31,
unc-32, unc-33, unc-44, unc-49, unc-51, unc-53, unc-64, unc-7, unc-70, unc-73, unc-79, unc-80, unc-9, W03G11.4, W06H8.6, wdfy-3, xbx-5, Y39G10AR.11, Y43F8C.3, Y54G2A.26, Y64G10A.7, zag-1, zfh-2, zfp-1, zoo-1
